Organism: Sus scrofa
Source: Gene Ontology annotations
Aspect: biological process
Evidence codes: IEA electronic annotation

Genes annotated directly (1):
- PLAUR: involved in, IEA

GO term: urokinase plasminogen activator signaling pathway
The series of molecular signals initiated by urokinase plasminogen activator binding to its receptor on the surface of a target cell, and ending with the regulation of a downstream cellular process, e.g. transcription.
Identifier: GO:0038195
Synonyms: uPA signaling pathway
Parent terms: is a cell surface receptor signaling pathway
